# hsa-let-7i

Organism: Homo sapiens
Source: Harmonizome dataset TargetScan Predicted Nonconserved microRNA Targets
Set type: microRNA
Association: target gene-microRNA associations predicted using nonconserved miRNA seed sequences
Measurement: association by computational motif search

microRNA let-7i. microRNAs (miRNAs) are short (20-24 nt) non-coding RNAs that are involved in post-transcriptional regulation of gene expression in multicellular organisms by affecting both the stability and translation of mRNAs. miRNAs are transcribed by RNA polymerase II as part of capped and polyadenylated primary transcripts (pri-miRNAs) that can be either protein-coding or non-coding. The primary transcript is cleaved by the Drosha ribonuclease III enzyme to produce an approximately 70-nt stem-loop precursor miRNA (pre-miRNA), which is further cleaved by the cytoplasmic Dicer ribonuclease to generate the mature miRNA and antisense miRNA star (miRNA*) products. The mature miRNA is incorporated into a RNA-induced silencing complex (RISC), which recognizes target mRNAs through imperfect base pairing with the miRNA and most commonly results in translational inhibition or destabilization of the target mRNA. The RefSeq represents the predicted microRNA stem-loop. [provided by RefSeq, Sep 2009] (NCBI Entrez Gene Database, 406891)

Genes (133):
PRR23A, VIRMA, PARS2, ESR2, CYP4F2, ARG2, ZCCHC9, ZBP1, SIGLEC14, ATG10, PLPP5, ZNF792, FMO4, ABT1, ZNF10, PUS7L, ZNF215, ZNF343, TNFSF10, ZNF763, C18ORF21, SIGLEC5, IL22RA1, RPL36A, PLA2G2F,
POLQ, POM121L12, TSEN34, RBM19, IFT80, STAG3, BTN2A1, RMI2, ST7L, CRTAM, TMEM144, LHCGR, DDTL, FAM20A, DOK3, RFT1, SSX4, SSX5, AMACR, MRM1, CTPS2, SSX4B, RGPD5, RGPD8, RGPD6,
SPRYD7, STARD4, SDR42E1, MUC4, ROBO4, PKD1L2, SLC25A40, SSX7, VPS33A, CD80, FNDC9, MMS22L, PARP16, ZNF587, H2BC18, AGXT2, GPIHBP1, DIP2A, TRMT10A, C3orf38, MC2R, TEPSIN, UGT3A1, RPL34, FBXW4,
KIF27, PABIR3, XG, ODF2L, DYNC2LI1, ZNF268, AGBL1, ZNF417, CCL16, TEKT4P2, ZC3HAV1, TMEM132E-DT, NOTCH2NLA, NUGGC, CDIN1, KRT5, PRIM2, BLOC1S1, STARD9, ZNF577, PUDP, SMARCAD1, DARS2, ABHD14B, H6PD,
CASZ1, ACTMAP, GPAT3, CDKAL1, DAPK2, NUDT15, WDR73, MAN2A2, PDLIM7, NAT14, ANAPC13, DCN, FMO2, TMEM167A, RBM12B, SLC35A2, HSD17B13, ZNF273, PLCXD1, DTX3L, TFEC, PLCB2, USB1, HNRNPUL1, SUOX,
PARVB, CPSF1, ZBTB8B, EMB, L3MBTL4, PLGLB2, PLGLB1, AURKA

Link: http://www.targetscan.org/cgi-bin/targetscan/vert_70/targetscan.cgi?mirg=hsa-let-7i
